Phenotype: normal error-free translesion synthesis of pyrimidine-pyrimidone 6-4 photoproducts
Species: Schizosaccharomyces pombe
Database: PomBase single-locus phenotype annotations
Description: A cell phenotype observed in the vegetative growth phase of the life cycle in which the repair of pyrimidine-pyrimidone 6-4 photoproducts by error-free translesion synthesis is normal (i.e. indistinguishable from wild type).
Identifier: FYPO:0005329
Synonyms: normal error-free translesion synthesis across TT(6-4); normal error-free translesion synthesis of pyrimidine-pyrimidone 6-4 photoproducts during vegetative growth
Parent terms: is a normal error-free translesion synthesis

Genes whose perturbation gives this phenotype (2):
- kpa1 (DinB-like DNA repair polymerase kappa): kpa1delta (deletion, reporter gene assay) PMID:20453833
- pol4 (DNA polymerase X family): pol4delta (deletion, reporter gene assay) PMID:20453833
